# GOBP_BONE_REMODELING

Organism: Homo sapiens
Source: MSigDB 2026.2.Hs, GO biological process

bone remodeling

Members (71):
- KISS1 (KiSS-1 metastasis suppressor)
- TMEM64 (transmembrane protein 64)
- TNFRSF11A (TNF receptor superfamily member 11a)
- CALCA (calcitonin related polypeptide alpha)
- CSK (C-terminal Src kinase)
- IL7 (interleukin 7)
- CD38 (CD38 molecule)
- EPHA2 (EPH receptor A2)
- ARAP1 (ArfGAP with RhoGAP domain, ankyrin repeat and PH domain 1)
- GNAQ (G protein subunit alpha q)
- ADCY6 (adenylate cyclase 6)
- PTN (pleiotrophin)
- TRAF6 (TNF receptor associated factor 6)
- RAC2 (Rac family small GTPase 2)
- MDK (midkine)
- HTR1B (5-hydroxytryptamine receptor 1B)
- ACP5 (acid phosphatase 5, tartrate resistant)
- PRKACA (protein kinase cAMP-activated catalytic subunit alpha)
- PRKCA (protein kinase C alpha)
- RUFY4 (RUN and FYVE domain containing 4)
- GPR137 (G protein-coupled receptor 137)
- PTH (parathyroid hormone)
- ADAM8 (ADAM metallopeptidase domain 8)
- PTK2B (protein tyrosine kinase 2 beta)
- CARTPT (CART prepropeptide)
- IL6 (interleukin 6)
- SFRP1 (secreted frizzled related protein 1)
- DEF8 (differentially expressed in FDCP 8 homolog)
- LGR4 (leucine rich repeat containing G protein-coupled receptor 4)
- S1PR1 (sphingosine-1-phosphate receptor 1)
- SIGLEC15 (sialic acid binding Ig like lectin 15)
- DCSTAMP (dendrocyte expressed seven transmembrane protein)
- SUCO (SUN domain containing ossification factor)
- BGLAP (bone gamma-carboxyglutamate protein)
- TNFSF11 (TNF superfamily member 11)
- LEP (leptin)
- SRC (SRC proto-oncogene, non-receptor tyrosine kinase)
- P2RX7 (purinergic receptor P2X 7)
- PDK4 (pyruvate dehydrogenase kinase 4)
- DLK1 (delta like non-canonical Notch ligand 1)
- GPR55 (G protein-coupled receptor 55)
- NF1 (neurofibromin 1)
- UBASH3B (ubiquitin associated and SH3 domain containing B)
- NOTCH2 (notch receptor 2)
- DUSP18 (dual specificity phosphatase 18)
- MC4R (melanocortin 4 receptor)
- PLEKHM1 (pleckstrin homology and RUN domain containing M1)
- GJA1 (gap junction protein alpha 1)
- CSF1R (colony stimulating factor 1 receptor)
- SYK (spleen associated tyrosine kinase)
- GPR137B (G protein-coupled receptor 137B)
- PTH1R (parathyroid hormone 1 receptor)
- TPP1 (tripeptidyl peptidase 1)
- GDF5 (growth differentiation factor 5)
- P3H4 (prolyl 3-hydroxylase family member 4 (inactive))
- ITGB1 (integrin subunit beta 1)
- TMEM119 (transmembrane protein 119)
- EFNA2 (ephrin A2)
- LEPR (leptin receptor)
- TNFAIP3 (TNF alpha induced protein 3)
- KISS1R (KISS1 receptor)
- INPP5D (inositol polyphosphate-5-phosphatase D)
- SPP1 (secreted phosphoprotein 1)
- ZNF675 (zinc finger protein 675)
- RAB3D (RAB3D, member RAS oncogene family)
- GNAS (GNAS complex locus)
- SLC4A2 (solute carrier family 4 member 2)
- SPP2 (secreted phosphoprotein 2)
- SYT7 (synaptotagmin 7)
- GREM1 (gremlin 1, DAN family BMP antagonist)
- ITGB3 (integrin subunit beta 3)

Exact source: GO:0046849
